Organism: Homo sapiens
Source: Harmonizome dataset COMPARTMENTS Curated Protein Localization Evidence Scores 2025
Set type: cellular component
Association: protein-cellular component associations by integrating evidence from manual literature curation
Measurement: association by literature curation

Genes (259):
SLC35G2, CABP4, SLC5A7, TOR1A, COPS5, DTNBP1, SLC35F1, CLN3, DMXL2, SNAPIN, TMEM230, SLC35D3, SCN9A, PPT1, METTL5, SEPTIN5, PCDH8, SLC30A3, SLC17A6, COPS4, GABRA2, CYP46A1, DNMBP, DAO, PTPRN,
SLC18B1, PTPRS, HIP1, APBA1, PI4K2A, ATP2B1, ATP2B3, PTPRN2, PACSIN1, PRRT2, KCNA2, HCRT, BRSK1, RNF112, RAB43, SLC6A4, GRM7, CNTNAP4, RAD51, SPHK1, CLCN3, GRIA1, VAMP1, SMCR8, KIF1B,
KIRREL3, DNM1, RORA, MCTP1, DISC1, GPER1, SNAP25, POTEF, ICA1, TRIO, SLC4A10, RAB26, SLC1A2, TPRG1L, FMR1, MT3, LRRK2, IGSF21, SYT4, CRHBP, SYNGR2, SEMA4C, SYT7, TRAPPC4, PDE2A,
SYAP1, SNCAIP, TMEM163, FLRT3, SEPTIN8, SLC6A17, ADGRL1, OTOF, GRAP, SLC17A7, KCNA1, ADCY8, SLC6A2, EFNB1, RAB12, SLC6A3, GIPC1, PDYN, SCGN, RAB13, ACOD1, BSN, SEPTIN2, VAMP2, SEPTIN3,
SEPTIN4, SEPTIN1, RAB3A, PNISR, AP3D1, UNC13B, UNC13C, SNCA, UNC13A, PPFIA2, PPFIA3, PPFIA1, BORCS5, EFNB3, NTS, SYT12, SLC1A1, AMPH, PRSS12, MTMR2, SYNPR, RAB3B, RAB3C, RAB3D, MYOF,
NPFF, DYSF, PICALM, ATP6V1G1, ATP6V1G2, STON1, STX1A, KCNC4, STX11, FER1L5, NTRK2, PCLO, DNAJC5, CLTA, CLTB, AAK1, TBC1D24, CADM3, SYNJ1, SYNJ2, STX19, LRFN3, LRFN1, STX12, STX10,
ATP6V1G3, BIN1, RIMS3, RIMS2, RIMS1, RIMS4, SLC32A1, NPTN, CALB2, ITSN2, ITSN1, DRD2, CRHR2, CDHR3, RAB3GAP2, SV2A, SYPL2, SYPL1, RAB40A, RAB40B, RAB40C, STON2, SYN1, SYN3, SYN2,
SV2B, SV2C, RAB5A, VTI1B, PPFIA4, CPLX2, ARHGAP44, SYP, SYT5, SYT2, SYT1, SYT8, SLC18A1, SLC18A2, SLC18A3, KCTD12, KCTD16, PENK, VTI1A, CALB1, RAB40AL, SNCB, SNCG, NTF4, NTF3,
SVOP, SLC4A8, SLC17A8, SYNGR4, SNAP91, SYNGR3, CPLX3, SYNDIG1, NRXN1, NRXN3, SYNGR1, BDNF, RPH3A, EFNB2, GAD1, SH3GL2, SH3GL3, CPLX1, CPLX4, CLCN5, LGI3, STX6, STX7, STX2, STX3,
PNOC, GPRIN1, ERC2, ERC1, NMU, CLCN4, SH3GL1, OPHN1, RAB8B, CDH2, CDH8, PICK1, MCTP2, KCNC3, KCNC2, KCNC1, DOC2A, NGF, NUFIP1, RAB8A, PPFIBP1, PPFIBP2, GHRH, MMP12, ADAM23,
CASK, GRIK5, GRIK4, GRIK3, GRIK1, SLC8A2, SLC8A3, SLC8A1, LLGL1

Gene set: Presynapse
Link: http://amigo.geneontology.org/amigo/term/GO:0098793
